Organism: Homo sapiens
Source: miEAA, miRPathDB GO Molecular function mature

microRNAs (4):
hsa-miR-31-3p, hsa-miR-140-5p, hsa-miR-92a-3p, hsa-miR-92b-3p

microRNA set: peptidyl-prolyl cis-trans isomerase activity
